neutral, basic amino acid:sodium:chloride symporter activity
Gallus gallus, Gene Ontology annotations

Enables the transfer of a solute or solutes from one side of a membrane to the other according to the reaction: neutral/basic amino acid(out) + Na+(out) + Cl-(out) = neutral/basic amino acid(in) + Na+(in) + Cl-(in).

Identifier: GO:0015374
Parent terms: is a amino acid:sodium symporter activity
Aspect: molecular function
Evidence codes: IBA biological aspect of ancestor

Genes annotated directly (1):
- SLC6A14 (solute carrier family 6 member 14): enables, IBA
